Pulmonary hemorrhage
Homo sapiens, Human Phenotype Ontology gene annotations

Pulmonary hemorrhage is a bleeding within the lungs. Older children and adults may spit blood or bloody sputum. Neonates, infants and young children usually do not spit up blood. Anemia, pulmonary infiltrates, increasingling bloody return on BAL and the presence of hemosiderin-laden macrophages in broncho-alveolar lavage (BAL) fluid or lung biopsy can diagnose lung bleeding. Alveolar macrophages contain phagocytosed red blood cells and stain positive for hemosiderin, a product of hemoglobin degradation, after about 48-72 hours following pulmonary hemorraghe. Previous or recurrent bleeding can thus be distinguished from fresh events. A differentiation into local or diffuse is of importance. Also differentiate if pulmonary hemorrhage is due to a primary lung disorder or a manifestation of a systemic disease.

Identifier: HP:0040223
Synonyms: Intrapulmonary haemorrhage; Intrapulmonary hemorrhage; Pulmonary haemorrhage
Parent terms: is a Abnormal lung morphology; is a Internal hemorrhage
Child terms with annotated genes: Recurrent intrapulmonary hemorrhage (7); Diffuse alveolar hemorrhage (23)

Genes with this phenotype in their diseases (8):
- AMOTL1 (angiomotin like 1): craniofaciocardiohepatic syndrome (OMIM:621192, 1/1)
- COPA (coat protein complex I subunit alpha): autoimmune interstitial lung disease-arthritis syndrome (OMIM:616414, 7/9)
- CTCF (CCCTC-binding factor): CTCF-related neurodevelopmental disorder (ORPHA:363611, occasional)
- ENG (endoglin): telangiectasia, hereditary hemorrhagic, type 1 (OMIM:187300)
- SLC35A1 (solute carrier family 35 member A1): SLC35A1-CDG (ORPHA:238459, very frequent); SLC35A1-congenital disorder of glycosylation (OMIM:603585)
- SLC7A7 (solute carrier family 7 member 7): lysinuric protein intolerance (OMIM:222700)
- SP110 (SP110 nuclear body protein): Hepatic veno-occlusive disease-immunodeficiency syndrome (ORPHA:79124, occasional)
- ZNFX1 (zinc finger NFX1-type containing 1): immunodeficiency 91 and hyperinflammation (OMIM:619644, 6/15)

Further genes annotated to more specific terms (24):
BCOR, COL3A1, CTLA4, EIF2AK4, FIP1L1, HLA-DPA1, HLA-DPB1, HMOX1, IRF2BP2, NABP1, NLRC4, NPM1, NUMA1, PDCD1, PML, PRKAR1A, PRTN3, PTPN22, RARA, STAT3, STAT5B, TBL1XR1, WAS, ZBTB16
